# clathrin coat assembly

Organism: Caenorhabditis elegans
Source: Gene Ontology annotations
Aspect: biological process
Evidence codes: IBA biological aspect of ancestor; IEA electronic annotation

The process that results in the assembly of clathrin triskelia into the ordered structure known as a clathrin cage.

Genes annotated directly (1):
- unc-11 (Phosphatidylinositol-binding clathrin assembly protein unc-11): involved in, IEA

Genes annotated directly: involved in, IBA (4):
- tag-138 (ENTH domain-containing protein)
- fcho-1 (FCH domain only protein 2)
- rsd-3 (ENTH domain-containing protein)
- hipr-1 (Huntington interacting protein related 1)

Identifier: GO:0048268
Synonyms: clathrin cage assembly
Parent terms: is a protein-containing complex assembly
